PD228568
Homo sapiens, Probes & Drugs

Targets (5):
- CYP1A2 (cytochrome P450 family 1 subfamily A member 2): biochemical pActivity 5.55
- CYP2C19 (cytochrome P450 family 2 subfamily C member 19): biochemical pActivity 5.85
- CYP2C9 (cytochrome P450 family 2 subfamily C member 9): biochemical pActivity 5.8
- CYP3A4 (cytochrome P450 family 3 subfamily A member 4): biochemical pActivity 4.7
- TSHR (thyroid stimulating hormone receptor): biochemical pActivity 7.4
